Organism: Drosophila melanogaster
Source: Gene Ontology annotations
Aspect: biological process
Evidence codes: ISS sequence or structural similarity

Genes annotated directly (1):
- Tcs4 (Threonyl-carbamoyl synthesis 4): involved in, ISS PMID:25629598

GO term: mitochondrial tRNA threonylcarbamoyladenosine modification
The attachment of a carbonyl group and a threonine to the amino group of the adenine residue immediately 3' of the anticodon, in mitochondrial tRNAs that decode ANN codons (where N is any base).
Identifier: GO:0072670
Synonyms: mitochondrial tRNA t6A modification
Parent terms: is a tRNA threonylcarbamoyladenosine modification; is a mitochondrial tRNA modification
